hsa-miR-138-5p
Homo sapiens, ENCORI (starBase), predicted sites supported by Argonaute CLIP-seq

Targets (1443):
AAK1 ABCE1 ABCF2 ABHD10 ABHD2 ABHD6 ABI1 ABLIM1 AC006030.1 AC007192.1 AC011511.4 AC012184.2 AC022384.1 AC026464.3 AC068533.4 AC068831.6 AC087289.3 AC091551.1 AC093525.2 AC132217.2 AC253536.7 ACADVL ACBD3 ACOX1 ACTN4
ACVR2A ACVR2B ADAMTS1 ADAMTSL5 ADAR ADCY9 ADGRA2 ADGRL1 ADGRL3 ADRA2A AFAP1 AFF3 AGO1 AGO2 AGO3 AGO4 AGPAT5 AHDC1 AJUBA AK2 AKAP11 AKAP13 AKT1 AKT1S1 AL121753.1
AL135905.2 AL136295.1 AL136295.4 AL358113.1 ALCAM ALDH1A3 ALDH3A2 ALDH3B2 ALG8 ALPK3 AMER1 AMMECR1 AMOTL2 ANK2 ANKFY1 ANKRD13B ANKRD17 ANO6 ANP32A ANXA2 ANXA6 AP000295.1 AP2B1 AP2M1 AP3B1
AP5Z1 APBB1 APH1A API5 APLP2 APOB APPBP2 ARAF ARF4 ARFGAP1 ARFGEF2 ARFRP1 ARGLU1 ARHGAP31 ARHGAP32 ARHGAP35 ARHGAP44 ARHGEF12 ARHGEF2 ARHGEF7 ARID1B ARIH2 ARL1 ARL4C ARL4D
ARL5B ARL6IP5 ARL8A ARMCX2 ARNT ARRDC3 ARRDC4 ASAP2 ASH1L ATE1 ATF7 ATF7IP ATG12 ATG13 ATMIN ATN1 ATP11A ATP2B4 ATP5ME ATP6AP1 ATP6V0A1 ATP6V0C ATP6V0E2 ATP6V1A ATP8B1
ATPAF1 ATXN2L ATXN7 B4GALT1 B4GALT5 BAG4 BAIAP2L1 BAZ1B BAZ2A BAZ2B BCAM BCAP29 BCAS3 BCL9 BET1L BEX1 BHLHE40 BHLHE41 BLCAP BLTP3A BMERB1 BMF BMI1 BMP2 BMP7
BMPR1A BNIP3L BOD1L1 BPNT2 BPTF BRAF BRCC3 BRI3BP BSDC1 BSN BTBD3 BTG1 BX255925.3 C11orf86 C1orf122 C1orf159 C1S C21orf58 C21orf91 C22orf39 C6orf62 C6orf89 CABLES1 CABLES2 CACNA1E
CACNB3 CACTIN CACUL1 CALM1 CALM3 CAMK2N1 CANX CAPN15 CAPRIN1 CASC3 CASP3 CASP7 CAST CBX2 CBX5 CBY1 CCDC117 CCDC186 CCDC71 CCL22 CCN2 CCND1 CCND3 CCNE1 CCNF
CCP110 CCT3 CD248 CD2AP CD34 CD44 CD47 CD68 CD83 CD99L2 CDC25A CDC42BPB CDC42EP1 CDC42SE1 CDC42SE2 CDCP1 CDH5 CDK12 CDK16 CDK19 CDK6 CDR2L CDT1 CDV3 CECR2
CEMIP2 CENPN CEP350 CERS2 CERS6 CGGBP1 CGN CHD7 CHD8 CHKB-CPT1B CHL1 CHMP1A CHMP6 CHMP7 CHRAC1 CHST3 CHTF8 CHTOP CIAO1 CIC CILK1 CKB CLASP1 CLDND1 CLIP1
CLIP4 CLK3 CLNS1A CLOCK CMBL CMTM3 CMTM4 CMTM6 CMTM8 CNN2 CNOT7 CNOT8 CNOT9 CNTROB COA4 COG3 COG5 COL12A1 COL1A1 COPS7B COQ9 COX8A COXFA4L3 CPED1 CPNE3
CPSF1 CPSF7 CPT1B CRACR2B CRCP CREB3L2 CREB5 CREBBP CREBZF CRIM1 CRK CS CSE1L CSNK2A1 CSRP2 CSTPP1 CTDSP1 CTDSPL CTSA CTSB CTSD CTSL CTSZ CYB561D1 CYB5B
CYB5R5 CYP20A1 D2HGDH DBI DBN1 DBNDD1 DCAF10 DCAF15 DCAF16 DCAKD DCP1A DCTN1 DCTN4 DCUN1D2 DCUN1D4 DDT DDX10 DDX18 DDX19A DDX3X DDX3Y DDX41 DDX55 DDX6 DEK
DENND3 DENND5A DENND6A DERPC DESI2 DHDDS DHTKD1 DHX33 DIP2B DKK3 DLG3 DLST DMKN DMTF1 DMTN DNAJB1 DNAJB11 DNAJB12 DNAJB6 DNAJB9 DNAJC5 DNM2 DOLPP1 DPH1 DPM2
DPYSL3 DPYSL5 DR1 DSG2 DSP DTD2 DTNA DUS4L-BCAP29 DUSP16 DUSP4 DUSP6 DVL2 DVL3 DYNC1LI2 DYNLT1 DYNLT3 DYRK2 DYSF E2F3 EBF1 EDARADD EDC3 EDEM1 EFCAB14 EFEMP1
EFHD2 EFNB2 EFNB3 EFR3A EGFR EHD4 EID1 EIF1AD EIF3G EIF4EBP1 EIF4EBP2 EIF4ENIF1 EIF4G1 EIF4H EIF5A EIF6 ELF2 ELL2 ELOF1 ELP5 ENC1 ENG EP300 EPAS1 EPB41
EPB41L2 EPHA7 EPHB6 ERCC2 ERG ETF1 EVC EXOC7 EXTL2 EZH2 FADS1 FADS2 FAF2 FAM107B FAM20B FAM219B FAM222B FAM78A FANCA FANCF FASN FAT3 FBH1 FBLIM1 FBRS
FBXL20 FBXO10 FBXO46 FDFT1 FEM1A FEM1C FERMT2 FIGN FIGNL1 FIP1L1 FJX1 FKBP4 FLII FLNB FLT4 FLVCR1 FMN1 FMNL2 FMNL3 FN1 FNDC3A FOSL1 FOXC1 FOXK1 FOXO3
FOXP1 FOXP4 FOXRED2 FRMD4A FYCO1 FYRD1 FZR1 G3BP2 G6PC3 G6PD GAA GABPB2 GALNT10 GALNT16 GAPDH GATAD2A GATAD2B GEMIN4 GFOD1 GFRA1 GGA3 GGT7 GIGYF1 GIT1 GJC1
GK5 GLTP GLYR1 GM2A GMEB2 GNA12 GNAI2 GNAS GNB4 GNL3L GNPTAB GOLGB1 GON4L GOSR1 GPBP1L1 GPC1 GPD1L GPHN GPR157 GPR176 GRB7 GREB1 GRK3 GRK6 GRPEL2
GSK3A GSTCD GTF3C3 GTF3C4 GTPBP1 GUCD1 GUCY1A1 GYS1 H2AX H3-3B H6PD HACD2 HAS3 HECA HECTD2 HECTD3 HEY1 HIC1 HIF1A HIF1AN HIPK1 HIPK2 HIPK3 HIRA HK1
HMCES HMGA1 HMGXB4 HNRNPUL1 HOXB3 HPCA HSDL2 HSPA4 HSPB7 HSPG2 HTRA2 HYCC1 ICAM1 ID3 IDH1 IER5L IGF2 IGF2BP1 IGFBP3 IKBKB IL10RB IL1R1 IL6R ILRUN INO80
INO80D INPP5B IP6K1 IPO8 IQGAP1 IQSEC1 IQSEC2 IRF2BPL IRGQ ISCU ISG20L2 ITGA3 ITGA5 ITGB1 ITGB3 ITGB3BP ITM2C ITPKB ITPRIP ITPRIPL2 JMJD1C JMJD4 JPT2 JRK KANK2
KAT6A KCNC4 KCTD15 KCTD3 KDELR2 KDM2A KDM4A KDM5A KDM5B KDM6B KIAA0040 KIAA0930 KIDINS220 KIF1A KIF1B KIF3A KITLG KLF11 KLF15 KLHDC10 KLHDC3 KLHL6 KMT2C KMT2E KMT5B
KPNA1 KPNA6 KREMEN1 KRIT1 KRT8 KRT80 KSR2 L3MBTL3 LAMP1 LAMP2 LAMTOR1 LAPTM4A LARGE1 LARP4B LARP7 LBH LCP1 LDLR LIFR LIMK1 LIN28B LIN52 LITAF LMAN1 LMOD1
LNPEP LNPK LPGAT1 LRATD2 LRP1 LRRC20 LRRC58 LRRC59 LRRC8A LRRC8B LRRTM3 LSM1 LUZP1 LYPLA1 LZTS1 LZTS2 LZTS3 MACF1 MAFG MAFK MAGT1 MAML1 MANEAL MAP2K3 MAP2K7
MAP3K2 MAP3K7 MAP3K9 MAP4 MAPK1IP1L MAPK6 MAPKAPK3 MAPRE1 MARCHF3 MARCKS MARCKSL1 MARK2 MARS1 MARVELD1 MARVELD2 MAST3 MAST4 MAT2A MAVS MAX MBNL2 MBOAT2 MBTD1 MCM2 MCRIP1
MCRIP2 MEA1 MEAF6 MED1 MED13L MED22 MED29 MED6 MEF2C METTL16 MEX3A MFAP3 MFHAS1 MGRN1 MIA3 MICALL1 MIDEAS MIER3 MIMS2 MINK1 MIPOL1 MKRN2 MLEC MLXIP MME
MNT MOB4 MOCS1 MOGS MON1B MON2 MORF4L2 MOV10 MPST MRM3 MRPL38 MRPL42 MRPS25 MRPS27 MRTFB MSH2 MSI1 MSI2 MSN MTA1 MTCL2 MTFR1L MXD4 MXI1 MXRA7
MYBL2 MYC MYH9 MYL12A MYL6 MYZAP N4BP1 N4BP2L1 NAA15 NAA60 NAGLU NAP1L1 NAP1L4 NAPB NAPG NAT16 NAV3 NCAN NCAPD3 NCKAP5L NCKIPSD NCS1 NDFIP2 NDUFS1 NEBL
NEDD9 NEK8 NEMP1 NES NEXMIF NFAT5 NFATC3 NFIB NFIX NFKBIA NFKBIB NFS1 NGLY1 NHSL1 NINJ1 NIPBL NISCH NIT1 NKIRAS2 NLGN2 NLGN4X NLGN4Y NOS3 NOTCH1 NOTCH2
NPLOC4 NPTXR NR2C2 NR3C1 NR4A3 NR6A1 NRSN2 NSMF NT5DC2 NTN1 NUBP2 NUCLEOLIN NUFIP2 NUMA1 NUP188 NUP210 NUP42 NUP50 NUP62 NUP98 OAF OAS3 OGG1 OLIG1 ONECUT2
OPA3 OSBP OTUD3 OTUD4 P3H4 PA2G4 PACS1 PACSIN2 PADI2 PAIP2B PALM2AKAP2 PAPOLA PAPSS2 PAQR3 PAQR4 PATL1 PBLD PBXIP1 PCBP4 PCDHGA1 PCDHGA10 PCDHGA11 PCDHGA12 PCDHGA2 PCDHGA3
PCDHGA4 PCDHGA5 PCDHGA6 PCDHGA7 PCDHGA8 PCDHGA9 PCDHGB1 PCDHGB2 PCDHGB3 PCDHGB4 PCDHGB5 PCDHGB6 PCDHGB7 PCDHGC3 PCDHGC4 PCDHGC5 PCGF2 PCGF3 PCMTD1 PCMTD2 PCNT PCNX1 PDGFC PDIK1L PDK1
PDLIM5 PDLIM7 PDPN PDPR PDXK PDXP PDZD8 PEA15 PEDS1-UBE2V1 PEG10 PELI3 PER1 PER2 PEX26 PFKL PFN2 PGBD5 PGP PHB1 PHC1 PHF1 PHF2 PHF21A PHF6 PHLDB1
PHYKPL PIGT PIK3C2A PIK3R1 PIK3R2 PIK3R3 PINX1 PIP4K2B PKDCC PKP4 PLA2G12A PLAGL1 PLAGL2 PLAU PLD3 PLEC PLEKHA5 PLEKHB1 PLEKHG5 PLEKHJ1 PLIN3 PLLP PLPP3 PLXNA2 PLXNB2
PNMA8A PNPLA3 PNPLA6 PODXL PODXL2 POGZ POLE3 POLR2E PON2 POPDC2 POU2F1 PPA2 PPARD PPIP5K2 PPM1L PPP1R8 PPP2R1B PPP2R2C PPP2R5C PPP4R3A PPP6R3 PPTC7 PPWD1 PRC1 PRDX1
PREX1 PRKCB PRKCI PRKCZ PRMT2IP PRMT5 PROX1 PRP4K PRPF38A PRR12 PRRC2C PRRX1 PRTG PTBP1 PTBP3 PTCH1 PTCHD1 PTGFRN PTGR3 PTK2 PTMA PTMS PTP4A1 PTP4A2 PTPN11
PTPN12 PTPN14 PTPRE PTPRJ PUM1 PURB PVR PWWP2A PXN PYGB QNG1 QRICH1 R3HDM1 RAB11A RAB14 RAB35 RAB3B RAB3GAP1 RAB40B RAB5A RAB8A RAC1 RAC2 RAD18 RAD23B
RAD51D RAI14 RALBP1 RANBP9 RARA RASA1 RASGRF2 RAVER1 RB1CC1 RBBP4 RBM15 RBM23 RBM27 RBM38 RBM8A RBPJ RC3H2 RCAN2 RCC2 RCN2 RCOR1 RDH11 REPIN1 RERE RETREG3
RFK RGMA RGS7BP RHBDD1 RHBDF2 RHOB RHOC RHOF RIC8B RIF1 RMND5A RNF125 RNF19A RNF38 RNF43 RO60 ROCK2 RORC RPH3A RPL28 RPL8 RPRD1A RPS6KA2 RREB1 RRM1
RRM2 RRP15 RSF1 RTF1 RTKN RTL10 RTL6 RTN4RL2 RUSF1 RYR2 S100A14 SACK1D SACS SAE1 SAV1 SBF2 SCAMP2 SCD SCN1B SCN5A SCRN1 SDC3 SDE2 SDK2 SEC14L5
SEC24A SEC24C SECISBP2L SEH1L SEL1L SELENBP1 SELENON SEMA3D SEMA4C SEMA5A SEMA6A SENP5 SEPTIN11 SEPTIN8 SERINC1 SERPINB8 SERPINE1 SERPING1 SERPINH1 SESN3 SETBP1 SETD2 SETX SF3A2 SF3A3
SFSWAP SFXN1 SGSH SH2B3 SH3BP4 SH3GLB1 SH3PXD2A SHISA5 SHLD2 SHROOM4 SIK2 SIK3 SIMC1 SIN3A SIRT7 SIX5 SKP2 SLC17A7 SLC1A5 SLC20A1 SLC20A2 SLC22A23 SLC25A17 SLC25A25 SLC2A1
SLC2A10 SLC2A4RG SLC31A1 SLC35E2B SLC35F1 SLC35F6 SLC38A1 SLC39A14 SLC39A9 SLC44A2 SLC50A1 SLC5A3 SLC7A1 SLC7A11 SLC9A2 SLIT1 SMAD2 SMAD4 SMAD5 SMAD7 SMAP2 SMARCD1 SMG1 SMG5 SMG7
SMIM13 SMIM3 SMIM7 SMPD4 SMURF1 SMYD4 SNAP91 SNRNP70 SNRPN SNURF SNX17 SNX19 SNX27 SNX3 SNX33 SNX5 SNX9 SON SORBS2 SORBS3 SORT1 SOX12 SOX4 SOX7 SP1
SPATA2 SPINK5 SPPL2B SPRED1 SPTSSB SRC SREBF1 SREBF2 SRF SRM SRPRB SRRM4 SRSF11 SRSF6 SSH1 SSR1 SSR2 ST3GAL2 ST3GAL6 ST6GAL1 STAG1 STAG2 STAM STAU1 STK38
STK4 STK40 STOX2 STRBP STX16 STX1A STX3 SUGP2 SULF2 SURF4 SUSD5 SUSD6 SWI5 SYNJ2 SYNPO2L SYS1 SYT11 SYVN1 SZRD1 TAGLN TAOK1 TARBP2 TATDN2 TBC1D16 TBC1D4
TBC1D9B TBKBP1 TBL1X TCEAL8 TCF3 TCF4 TCOF1 TEAD1 TENT2 TENT4B TERF2 TET2 TEX261 TFAP2A TFCP2L1 TFPI2 TGFBR3 TGOLN2 THAP1 THBS1 THEMIS2 THOC5 THRAP3 THRB THUMPD3
TIMM17A TIMM44 TIPARP TJP1 TJP2 TLNRD1 TM9SF1 TM9SF3 TM9SF4 TMA7 TMBIM6 TMC6 TMCC2 TMCC3 TMED10 TMED7 TMEM121B TMEM123 TMEM132A TMEM143 TMEM144 TMEM164 TMEM170B TMEM178B TMEM181
TMEM184A TMEM184B TMEM192 TMEM203 TMEM245 TMEM256 TMEM259 TMEM43 TMEM47 TMF1 TMOD2 TNFRSF10B TNFRSF10C TNFRSF10D TNFRSF1A TNFRSF25 TNKS TNRC6A TNRC6C TNS1 TOB2 TOLLIP TOM1L1 TOM1L2 TOP2A
TOP2B TOP3A TP53 TP53BP2 TP53I11 TP53INP1 TPGS2 TPM4 TPP1 TPT1 TRAM1 TRAM2 TRAPPC14 TRIB1 TRIM2 TRIM47 TRIM65 TRIOBP TRPS1 TSC22D3 TSHZ1 TSN TSPAN14 TSPAN4 TSPO
TSPYL4 TSR1 TTC28 TTC9 TTL TTLL12 TTN TUBB6 TULP4 TXNDC16 UBA6 UBAC2 UBC UBE2G2 UBE2H UBE2Q1 UBE2V1 UBE2V2 UBN2 UBP1 UBR4 UCP2 UFM1 ULBP2 UNC119B
UNC45A UNKL UPF2 UPRT UQCC1 UQCRC2 URB1 URGCP USP1 USP12 USP14 USP33 USP36 USP37 USP47 USP53 USP7 VAC14 VAPA VASH1 VBP1 VCF1 VEZF1 VIM VMP1
VPS37A VSIG10 VTI1A WASF2 WBP2 WDCP WDFY3 WDR17 WDR26 WDR33 WDR37 WDR4 WDR41 WDR43 WDR45B WDR73 WDR82 WEE1 WIPI2 WLS WNK1 WNK2 WTIP XRN1 XXYLT1
YAP1 YEATS2 YIPF5 YME1L1 YRDC YWHAH YY1AP1 Z83844.2 ZBED4 ZBTB18 ZBTB20 ZBTB21 ZBTB39 ZBTB4 ZBTB41 ZBTB43 ZBTB44 ZBTB47 ZC3H7B ZCCHC10 ZCCHC14 ZCCHC2 ZCCHC24 ZDHHC3 ZDHHC5
ZEB2 ZER1 ZFP36L1 ZFP36L2 ZFP90 ZFX ZHX2 ZKSCAN2 ZMIZ1 ZMYND11 ZNF134 ZNF207 ZNF217 ZNF275 ZNF304 ZNF319 ZNF362 ZNF365 ZNF37A ZNF384 ZNF385A ZNF430 ZNF460 ZNF516 ZNF526
ZNF527 ZNF551 ZNF562 ZNF592 ZNF598 ZNF607 ZNF609 ZNF620 ZNF621 ZNF692 ZNF703 ZNF704 ZNF714 ZNF768 ZNF805 ZPR1 ZRANB1 ZZZ3
